Relations of Homo sapiens HEBP1 in MSigDB transcription factor motif sets, through Pathway Commons

HEBP1 has its expression controlled by GTF3A; ITGAL; KAT2B; MYB; MYOD1; NFE2L1; NR1H4; TP53; ZEB1.